Organism: Gallus gallus
Source: Gene Ontology annotations
Aspect: molecular function
Evidence codes: IEA electronic annotation

Genes annotated directly (2):
- FNTA (farnesyltransferase, CAAX box, alpha): enables, IEA
- PGGT1B: enables, IEA

Further genes annotated to more specific terms (1):
- RABGGTB

GO term: protein geranylgeranyltransferase activity
Catalysis of the covalent addition of a geranylgeranyl (20-carbon isoprenoid) group via thioether linkages to a cysteine residue at or near the C terminus of a protein.
Identifier: GO:0004661
Synonyms: protein-cysteine geranylgeranyltransferase activity
Parent terms: is a protein prenyltransferase activity
Child terms with annotated genes: CAAX-protein geranylgeranyltransferase activity (2); Rab geranylgeranyltransferase activity (1)
